Organism: Danio rerio
Source: Alliance of Genome Resources curated wild-type expression
Aspect: zebrafish anatomy

Genes expressed here (3):
- sox9a (SRY-box transcription factor 9a): (Larval:Days 7-13, RNA in situ) PMID:17948314
- nog3 (noggin 3): (Larval:Days 7-13, RNA in situ) PMID:17948314; (Larval:Days 14-20, RNA in situ) PMID:17948314; 1 more
- col2a1a (collagen, type II, alpha 1a): (Larval:Days 7-13, RNA in situ) PMID:17948314; (Juvenile:Days 30-44, RNA in situ) PMID:17948314

Further genes annotated to more specific terms (1):
- dlx5a (distal-less homeobox 5a)

Structure: dorsal fin pterygiophore
A range of seven to nine rod-like internal median skeletal support structures of the dorsal fin, comprised of both bone and cartilage and found between vertebrae 11 and 18.
Identifier: ZFA:0001419
Synonyms: dorsal fin support
Parent terms: is a anatomical entity; is a anatomical cluster; part of dorsal fin skeleton
Child terms with annotated genes: dorsal fin distal radial (1)
